microRNA set: cellular response to X-ray (GO:0071481)
Species: Mus musculus
Database: miEAA, GO Annotations indirect mature

microRNAs (41):
mmu-miR-669c-3p mmu-miR-133a-3p mmu-miR-451a mmu-miR-5110 mmu-miR-706 mmu-miR-124-3p mmu-miR-3076-5p mmu-miR-9-5p mmu-miR-1195 mmu-miR-665-3p mmu-miR-497a-5p mmu-miR-540-3p mmu-miR-466d-5p mmu-miR-669b-5p mmu-miR-466q mmu-miR-503-5p mmu-miR-3089-5p mmu-miR-758-3p mmu-miR-3100-3p mmu-miR-145a-5p mmu-miR-694 mmu-miR-466k mmu-miR-493-3p mmu-miR-340-5p mmu-miR-377-3p
mmu-miR-335-3p mmu-miR-136-5p mmu-miR-24-3p mmu-miR-704 mmu-miR-542-3p mmu-miR-466l-5p mmu-miR-181a-5p mmu-miR-5113 mmu-miR-466i-5p mmu-miR-466f-5p mmu-miR-195a-5p mmu-miR-467f mmu-miR-342-3p mmu-miR-672-3p mmu-miR-466f-3p mmu-miR-7b-5p
